fungal-type cell wall
Schizosaccharomyces pombe, Gene Ontology annotations

A rigid yet dynamic structure surrounding the plasma membrane that affords protection from stresses and contributes to cell morphogenesis, consisting of extensively cross-linked glycoproteins and carbohydrates. The glycoproteins may be modified with N- or O-linked carbohydrates, or glycosylphosphatidylinositol (GPI) anchors; the polysaccharides are primarily branched glucans, including beta-linked and alpha-linked glucans, and may also include chitin and other carbohydrate polymers, but not cellulose or pectin. Enzymes involved in cell wall biosynthesis are also found in the cell wall. Note that some forms of fungi develop a capsule outside of the cell wall under certain circumstances; this is considered a separate structure.

Identifier: GO:0009277
Parent terms: is a cell wall
Child terms with annotated genes: ascospore wall (6); cell septum edging (2); external side of fungal-type cell wall (2)
Aspect: cellular component
Evidence codes: IBA biological aspect of ancestor; IC inferred by curator; IDA direct assay; IEA electronic annotation; ISO sequence orthology; ISS sequence or structural similarity; NAS non-traceable author statement; TAS traceable author statement

Genes annotated directly (13):
- aah3 (GPI-anchored glycosyl hydrolase family 13 protein): is active in, IDA PMID:12845604
- adg3 (beta-glucosidase Adg3): is active in, NAS
- asl1 (O-glucosyl hydrolase Asl1): is active in, IDA PMID:17230583; IBA
- bgs1 (primary septum and spore wall linear 1,3-beta-glucan synthase catalytic subunit Bgs1): is active in, IDA PMID:12356913
- bgs3 (cell wall 1,3-beta-glucan synthase catalytic subunit Bgs3): is active in, NAS
- ecm33 (extracellular leucine-rich repeat domain, receptor L domain-like Ecm33): is active in, IDA PMID:17230583
- eng2 (endo-1,3(4)-beta-glucanase): is active in, IC; IBA
- gas1 (1,3-beta-glucanosyltransferase Gas1): is active in, IDA PMID:17230583; IBA
- gas5 (1,3-beta-glucanosyltransferase Gas5): is active in, IDA PMID:17230583; IBA
- knh2 (conserved fungal cell surface protein, Kre9/Knh1 family, Knh2): is active in, IDA PMID:17230583
- meu10 (GPI-anchored protein Meu10): located in, IEA
- psu1 (beta-glucosidase Psu1): is active in, IDA PMID:17230583; IBA
- yps1 (yapsin Yps1): is active in, TAS PMID:11115118

Genes annotated directly: is active in, IBA (7):
bgl2, eng1, gas2, mok11, mok12, mok13, SPOM_SPBP23A10.11C

Genes annotated directly: is active in, ISS (5):
aah1, plb2, plb3, plb4, plb5

Genes annotated directly: is active in, ISO (5):
- crr1 (glycosyl hydrolase family Crr1)
- knh1 (KRE9-like protein)
- pho1 (extracellular acid phosphatase Pho1)
- pho4 (thiamine-repressible acid phosphatase Pho4)
- tdh1 (glyceraldehyde-3-phosphate dehydrogenase Tdh1)

Further genes annotated to more specific terms (7):
- rgf2 (RhoGEF for Rho1 Rgf2)
- mde10 (ADAM family peptidase Mde10)
- map4 (agglutination protein Map4)
- ags1 (cell wall alpha-1,3-glucan synthase Ags1)
- mok14 (spore wall alpha-1,4-glucan synthase, meiotic Mok14)
- SPOM_SPCC306.11 (uncharacterized protein)
- isp3 (protein isp3)
